NUAK2 (Homo sapiens): relations recorded in curated interaction databases

NUAK2 interacts with ACVR1 (BIND/HPRD) [PMID 15761153]; AGAP3 (IntAct/BioGRID) [PMID 32707033]; AHCYL1 (IntAct/BioGRID) [PMID 32707033]; AHCYL2 (IntAct/BioGRID) [PMID 28514442, 33961781]; AP3D1 (IntAct/BioGRID) [PMID 32707033]; AP3S1 (IntAct/BioGRID) [PMID 32707033]; APP (BioGRID) [PMID 21244100, 21832049]; BTRC (IntAct/BioGRID) [PMID 24785407, 28514442, 33961781]; C1orf35 (IntAct/BioGRID) [PMID 32707033]; CDC37 (IntAct/HPRD) [PMID 16306228]; CSNK2B (IntAct/BioGRID) [PMID 32707033]; DCAF5 (IntAct/BioGRID) [PMID 28514442, 33961781]; ELAVL1 (BioGRID) [PMID 19322201]; EPB41L2 (IntAct/BioGRID) [PMID 32707033]; EPB41L3 (IntAct/BioGRID) [PMID 32707033]; FBXW11 (IntAct/BioGRID) [PMID 24785407, 28514442, 33961781]; FIP1L1 (IntAct/BioGRID) [PMID 32707033]; FLNC (IntAct/BioGRID) [PMID 28514442, 33961781]; GRIPAP1 (IntAct/BioGRID) [PMID 32296183]; GSPT2 (BioGRID) [PMID 33961781]; HNF4A (BIND) [PMID 14988562]; HSP90AA1 (IntAct/BioGRID/HPRD) [PMID 16306228, 22939624]; HSP90AB1 (IntAct) [PMID 22939624]; HSP90AB3P (IntAct/BioGRID) [PMID 28514442, 33961781]; HSPA1A (HPRD) [PMID 16306228].
NUAK2 interacts with HSPA1B (HPRD) [PMID 16306228]; LACRT (IntAct/BioGRID) [PMID 32707033]; LATS1 (BioGRID) [PMID 19927127]; LZTR1 (IntAct/BioGRID) [PMID 28514442, 33961781]; MARK2 (IntAct/BioGRID) [PMID 28514442]; MARK3 (IntAct/BioGRID) [PMID 28514442, 33961781]; NAF1 (IntAct/BioGRID) [PMID 32707033]; ONECUT1 (BIND) [PMID 14988562]; PIP4K2A (IntAct/BioGRID) [PMID 32707033]; PPP1CB (IntAct/BioGRID) [PMID 32707033]; PPP1R12A (IntAct/BioGRID) [PMID 28514442, 32707033, 33961781]; PPP1R12C (IntAct/BioGRID) [PMID 32707033]; PPP1R9A (IntAct/BioGRID) [PMID 32707033]; PPP1R9B (IntAct/BioGRID) [PMID 32707033]; PRKAA1 (BioGRID) [PMID 16306228]; RAI14 (IntAct/BioGRID) [PMID 32707033]; SFN (IntAct/BioGRID) [PMID 32707033, 36931259]; SHC4 (BioGRID) [PMID 33961781]; SMAD2 (BIND/HPRD) [PMID 15761153]; SMAD4 (BIND/HPRD) [PMID 15761153]; SRRM2 (IntAct/BioGRID) [PMID 32707033]; TCOF1 (IntAct/BioGRID) [PMID 32707033]; TGFBR1 (BIND/HPRD) [PMID 15761153]; TRIOBP (IntAct/BioGRID) [PMID 32707033]; UBXN7 (IntAct/BioGRID) [PMID 28514442, 33961781].
NUAK2 interacts with USP7 (IntAct/BioGRID) [PMID 28514442]; USP9X (IntAct/BioGRID) [PMID 32707033]; VANGL1 (IntAct/BioGRID) [PMID 32707033]; VIRMA (BioGRID) [PMID 29507755]; WDR6 (IntAct/BioGRID) [PMID 32707033]; YWHAE (IntAct/BioGRID) [PMID 36736316, 36931259]; YWHAH (BioGRID) [PMID 36736316]; YWHAZ (BioGRID) [PMID 36736316].